microRNA set: negative regulation of amyloid precursor protein catabolic process
Species: Homo sapiens
Database: miEAA, miRPathDB GO Biological process mature

microRNAs (2):
hsa-miR-199a-3p, hsa-miR-148a-3p
